Organism: Canis lupus familiaris
Source: Gene Ontology annotations
Aspect: biological process
Evidence codes: IEA electronic annotation

Genes annotated directly (2):
- KDM1A (lysine demethylase 1A): involved in, IEA
- L3MBTL3 (L3MBTL histone methyl-lysine binding protein 3): involved in, IEA

GO term: negative regulation of transcription initiation-coupled chromatin remodeling
Any process that stops, prevents or reduces the frequency, rate or extent of transcription initiation-coupled chromatin remodeling.
Identifier: GO:0160217
Parent terms: is a regulation of gene expression; is a negative regulation of chromatin organization
Regulates: negatively regulates transcription initiation-coupled chromatin remodeling
